# Neutrophils

Organism: Homo sapiens
Source: xCell

Signature 1 from BLUEPRINT (9):
- CA4 (carbonic anhydrase 4)
- CEACAM3 (CEA cell adhesion molecule 3)
- CXCR1 (C-X-C motif chemokine receptor 1)
- CXCR2 (C-X-C motif chemokine receptor 2)
- FCGR3B (Fc gamma receptor IIIb)
- MMP25 (matrix metallopeptidase 25)
- PGLYRP1 (peptidoglycan recognition protein 1)
- TRPM6 (transient receptor potential cation channel subfamily M member 6)
- ZDHHC18 (zDHHC palmitoyltransferase 18)

Signature 2 from BLUEPRINT (8):
- PGLYRP1 (peptidoglycan recognition protein 1)
- ZDHHC18 (zDHHC palmitoyltransferase 18)
- MMP25 (matrix metallopeptidase 25)
- CA4 (carbonic anhydrase 4)
- CXCR1 (C-X-C motif chemokine receptor 1)
- CEACAM3 (CEA cell adhesion molecule 3)
- VNN3P (vanin 3, pseudogene)
- FCGR3B (Fc gamma receptor IIIb)

Signature 3 from BLUEPRINT (8):
CA4, CEACAM3, CXCR1, CXCR2, MMP25, P2RY13, PGLYRP1, ZDHHC18

Signature 1 from FANTOM (42):
- FPR2 (formyl peptide receptor 2)
- DHX34 (DExH-box helicase 34)
- SLC25A44 (solute carrier family 25 member 44)
- TMUB2 (transmembrane and ubiquitin like domain containing 2)
- FCAR (Fc alpha receptor)
- TMEM185B (transmembrane protein 185B)
- PTEN (phosphatase and tensin homolog)
- TREM1 (triggering receptor expressed on myeloid cells 1)
- GCC1 (GRIP and coiled-coil domain containing 1)
- HRH4 (histamine receptor H4)
- PAK2 (p21 (RAC1) activated kinase 2)
- TOX4 (TOX high mobility group box family member 4)
- CXCR2 (C-X-C motif chemokine receptor 2)
- NFYA (nuclear transcription factor Y subunit alpha)
- MTMR3 (myotubularin related protein 3)
- NRBF2 (nuclear receptor binding factor 2)
- WDFY3 (WD repeat and FYVE domain containing 3)
- FCGR3B (Fc gamma receptor IIIb)
- HERC3 (HECT and RLD domain containing E3 ubiquitin protein ligase 3)
- UBE2B (ubiquitin conjugating enzyme E2 B)
- MED13L (mediator complex subunit 13L)
- DDX3X (DEAD-box helicase 3 X-linked)
- CEACAM3 (CEA cell adhesion molecule 3)
- ACAP2 (ArfGAP with coiled-coil, ankyrin repeat and PH domains 2)
- TREML2 (triggering receptor expressed on myeloid cells like 2)
- BEST1 (bestrophin 1)
- UBN1 (ubinuclein 1)
- LMTK2 (lemur tail kinase 2)
- BTNL8 (butyrophilin like 8)
- NDEL1 (nudE neurodevelopment protein 1 like 1)
- PGLYRP1 (peptidoglycan recognition protein 1)
- CBL (Cbl proto-oncogene)
- RMND5A (required for meiotic nuclear division 5 homolog A)
- ZDHHC18 (zDHHC palmitoyltransferase 18)
- UBXN2B (UBX domain protein 2B)
- ELL (elongation factor for RNA polymerase II)
- CLEC4E (C-type lectin domain family 4 member E)
- WWP2 (WW domain containing E3 ubiquitin protein ligase 2)
- APAF1 (apoptotic peptidase activating factor 1)
- TECPR2 (tectonin beta-propeller repeat containing 2)
- CSF2RB (colony stimulating factor 2 receptor subunit beta)
- SLC19A1 (solute carrier family 19 member 1)

Signature 2 from FANTOM (60):
ACAP2, APAF1, BEST1, BTN2A1, BTNL8, CA4, CAMKK2, CASP5, CBL, CEACAM3, CEACAM8, CIRSR, CLEC4E, CSF2RB, CXCR2, DDX3X, DHX34, ELL, FBXO38, FCAR, FCGR3B, FPR2, GCC1, HERC3, HRH4,
IP6K1, KSR1, LILRA1, LMTK2, MAK, MED13L, MTMR3, NDEL1, NFYA, NMI, NRBF2, PADI4, PGLYRP1, PTEN, SDF2, SLC19A1, SLC25A44, SPAG9, TECPR2, TGM3, TMUB2, TOP1, TOX4, TREM1, TREML2,
TRIM25, TTLL4, UBE2B, UBE2D1, UBN1, UBXN2B, USP15, WDFY3, WWP2, ZDHHC18

Signature 3 from FANTOM (36):
CSF2RB, CLEC4E, TREML2, ZDHHC18, APAF1, TMUB2, WDFY3, CEACAM3, LMTK2, ELL, NRBF2, ACAP2, BEST1, DHX34, TECPR2, TREM1, HRH4, UBE2B, NFYA, DDX3X, HERC3, FCGR3B, BTNL8, FPR2, SLC19A1,
UBXN2B, WWP2, UBN1, CBL, PTEN, MTMR3, PGLYRP1, MED13L, GCC1, CXCR2, NDEL1

Signature 1 from HPCA (9):
HBB, FPR2, FCGR3B, S100A12, CXCR2, CLC, TREM1, CSF3R, P2RY13

Signature 2 from HPCA (9):
CLC, CSF3R, CXCR2, FCGR3B, FPR2, HSPA6, P2RY13, S100A12, TREM1

Signature 3 from HPCA (12):
- CLC (Charcot-Leyden crystal galectin)
- CSF3R (colony stimulating factor 3 receptor)
- CXCR2 (C-X-C motif chemokine receptor 2)
- FCGR3B (Fc gamma receptor IIIb)
- FPR2 (formyl peptide receptor 2)
- HBB (hemoglobin subunit beta)
- HSPA6 (heat shock protein family A (Hsp70) member 6)
- LILRA2 (leukocyte immunoglobulin like receptor A2)
- LILRB2 (leukocyte immunoglobulin like receptor B2)
- P2RY13 (purinergic receptor P2Y13)
- S100A12 (S100 calcium binding protein A12)
- TREM1 (triggering receptor expressed on myeloid cells 1)

Signature 1 from IRIS (8):
- BTNL8 (butyrophilin like 8)
- CEACAM3 (CEA cell adhesion molecule 3)
- CXCR1 (C-X-C motif chemokine receptor 1)
- CXCR2 (C-X-C motif chemokine receptor 2)
- FCGR3B (Fc gamma receptor IIIb)
- MEFV (MEFV innate immunity regulator, pyrin)
- MMP25 (matrix metallopeptidase 25)
- VNN3P (vanin 3, pseudogene)

Signature 2 from IRIS (15):
- CA4 (carbonic anhydrase 4)
- P2RY13 (purinergic receptor P2Y13)
- CXCR1 (C-X-C motif chemokine receptor 1)
- BMX (BMX non-receptor tyrosine kinase)
- TREM1 (triggering receptor expressed on myeloid cells 1)
- CXCR2 (C-X-C motif chemokine receptor 2)
- CEACAM3 (CEA cell adhesion molecule 3)
- MMP25 (matrix metallopeptidase 25)
- TRPM6 (transient receptor potential cation channel subfamily M member 6)
- FCGR3B (Fc gamma receptor IIIb)
- VNN3P (vanin 3, pseudogene)
- MEFV (MEFV innate immunity regulator, pyrin)
- BTNL8 (butyrophilin like 8)
- LMTK1 (lemur tail kinase 1)
- FPR2 (formyl peptide receptor 2)

Signature 3 from IRIS (17):
- MEFV (MEFV innate immunity regulator, pyrin)
- TREM1 (triggering receptor expressed on myeloid cells 1)
- VNN3P (vanin 3, pseudogene)
- CA4 (carbonic anhydrase 4)
- CXCR2 (C-X-C motif chemokine receptor 2)
- GPR27 (G protein-coupled receptor 27)
- FCGR3B (Fc gamma receptor IIIb)
- BMX (BMX non-receptor tyrosine kinase)
- MMP25 (matrix metallopeptidase 25)
- BTNL8 (butyrophilin like 8)
- LMTK1 (lemur tail kinase 1)
- TRPM6 (transient receptor potential cation channel subfamily M member 6)
- CXCR1 (C-X-C motif chemokine receptor 1)
- IL18RAP (interleukin 18 receptor accessory protein)
- FPR2 (formyl peptide receptor 2)
- P2RY13 (purinergic receptor P2Y13)
- CEACAM3 (CEA cell adhesion molecule 3)
